positive regulation of rRNA processing
Dictyostelium discoideum, Gene Ontology annotations

Any process that activates or increases the frequency, rate or extent of rRNA processing.

Identifier: GO:2000234
Parent terms: is a positive regulation of RNA metabolic process; is a regulation of rRNA processing
Regulates: positively regulates rRNA processing
Aspect: biological process
Evidence codes: IBA biological aspect of ancestor

Genes annotated directly (1):
- wdr75 (U3 small nucleolar ribonucleoprotein): involved in, IBA
